Gene set: Positive Regulation of Lymphocyte Proliferation (GO:0050671)
Species: Homo sapiens
Database: Enrichr library GO Biological Process 2026
Set type: genes annotated to a Gene Ontology biological process
Resource: http://www.geneontology.org/

Genes (78):
AIF1, ANXA1, BCL2, CCDC88B, CCL19, CCL5, CD1D, CD209, CD274, CD276, CD28, CD320, CD38, CD3E, CD40LG, CD46, CD6, CD70, CD74, CD80, CD81, CD86, CHRNB2, CLCF1, CLECL1,
EPHB2, FCGR3A, FCRL3, FGF10, GPR183, HLA-DMB, HLA-DPA1, HLA-DPB1, HLA-E, IL12A, IL12B, IL12RB1, IL12RB2, IL15, IL18, IL1B, IL2, IL21, IL23A, IL23R, IL4, IL6, IL6ST, IL7, IRS2,
LEP, LILRB2, MEF2C, MIF, NCK1, NCK2, NCKAP1L, NFATC2, NR5A2, PDCD1LG2, PNP, PTPRC, SASH3, SLC7A1, TCF3, TFRC, TIRAP, TLR9, TNFRSF13C, TNFRSF4, TNFSF13, TNFSF13B, TNFSF4, VAV3, VCAM1,
ZNF335, ZP3, ZP4
